Organism: Bos taurus
Source: Gene Ontology annotations
Aspect: biological process
Evidence codes: IBA biological aspect of ancestor; IEA electronic annotation; ISS sequence or structural similarity

Genes annotated directly (4):
- AURKB (aurora kinase B): involved in, IEA; ISS
- RHOA (ras homolog family member A): involved in, ISS; IEA
- SNX33 (sorting nexin 33): involved in, IBA
- SPIRE2 (spire type actin nucleation factor 2): involved in, IEA

Further genes annotated to more specific terms (1):
- PLK1 (polo like kinase 1)

GO term: cleavage furrow formation
Generation of the cleavage furrow, a shallow groove in the cell surface near the old metaphase plate that marks the site of cytokinesis. This process includes the recruitment and localized activation of signals such as RhoA at the site of the future furrow to ensure that furrowing initiates at the correct site in the cell.
Identifier: GO:0036089
Parent terms: is a cytokinetic process; is a plasma membrane invagination; part of cytoskeleton-dependent cytokinesis
Child terms with annotated genes: mitotic cleavage furrow formation (2)
